GO term: regulation of muscle system process
Species: Danio rerio
Database: Gene Ontology annotations
Description: Any process that modulates the frequency, rate or extent of a muscle system process, a multicellular organismal process carried out by any of the organs or tissues in a muscle system.
Identifier: GO:0090257
Parent terms: is a regulation of system process
Regulates: regulates muscle system process
Child terms with annotated genes: regulation of muscle contraction (27); regulation of muscle hypertrophy (6); regulation of muscle adaptation (6); regulation of relaxation of muscle (1)
Aspect: biological process
Evidence codes: IBA biological aspect of ancestor

Genes annotated directly (1):
- dmd (dystrophin): involved in, IBA

Further genes annotated to more specific terms (35):
- setd3 (SET domain containing 3, actin histidine methyltransferase)
- casq1a (calsequestrin 1a)
- mymk (myomaker, myoblast fusion factor)
- pkd2 (polycystic kidney disease 2)
- nmu (neuromedin U)
- adra2c (adrenoceptor alpha 2C)
- chrm3a (cholinergic receptor, muscarinic 3a)
- calhm5.1 (calcium homeostasis modulator family member 5, tandem duplicate 1)
- tmem161b (transmembrane protein 161B)
- mtpn (myotrophin)
- lmcd1 (LIM and cysteine rich domains 1)
- eif4ebp3l (eukaryotic translation initiation factor 4E binding protein 3, like)
- ttn.1 (titin, tandem duplicate 1)
- tnnt2e (troponin T2e, cardiac)
- si:ch211-202p1.5 (si:ch211-202p1.5)
- desma (desmin a)
- mylka (myosin, light chain kinase a)
- wtip (WT1 interacting protein)
- mstnb (myostatin b)
- oxtrb (oxytocin receptor b)
- casq1b (calsequestrin 1b)
- rnf207b (ring finger protein 207b)
- si:dkey-28b4.8 (si:dkey-28b4.8)
- oxtra (oxytocin receptor a)
- spx (spexin hormone)
- tnnt3b (troponin T type 3b (skeletal, fast))
- edn2 (endothelin 2)
- adra2db (adrenergic, alpha-2D-, receptor b)
- akap6 (A-kinase anchoring protein 6)
- tnnt3a (troponin T type 3a (skeletal, fast))
- myh7l (myosin heavy chain 7-like)
- hhatla (hedgehog acyltransferase like, a)
- tnnt2b (troponin T type 2b (cardiac))
- obscna (obscurin, cytoskeletal calmodulin and titin-interacting RhoGEF a)
- strip2 (striatin interacting protein 2)
